Organism: Homo sapiens
Source: Enrichr library GO Biological Process 2026
Set type: genes annotated to a Gene Ontology biological process
Resource: http://www.geneontology.org/

Genes (29):
- WDR46 (WD repeat domain 46)
- UTP20 (UTP20 small subunit processome component)
- NOP14 (NOP14 nucleolar protein)
- NOP9 (NOP9 nucleolar protein)
- UTP6 (UTP6 small subunit processome component)
- RPS21 (ribosomal protein S21)
- RPS13 (ribosomal protein S13)
- UTP4 (UTP4 small subunit processome component)
- TSR1 (TSR1 ribosome maturation factor)
- NOL10 (nucleolar protein 10)
- PWP2 (PWP2 small subunit processome component)
- RPP40 (ribonuclease P/MRP subunit p40)
- ABT1 (activator of basal transcription 1)
- RPS19 (ribosomal protein S19)
- DCAF13 (DDB1 and CUL4 associated factor 13)
- DHX37 (DEAH-box helicase 37)
- TSR2 (TSR2 ribosome maturation factor)
- UTP25 (UTP25 small subunit processome component)
- HEATR1 (HEAT repeat containing 1)
- RRS1 (regulator of ribosome synthesis 1)
- RPS16 (ribosomal protein S16)
- WDR43 (WD repeat domain 43)
- UTP3 (UTP3 small subunit processome component)
- RCL1 (RNA terminal phosphate cyclase like 1)
- NGDN (neuroguidin)
- RRP36 (ribosomal RNA processing 36)
- TBL3 (transducin beta like 3)
- BMS1 (BMS1 ribosome biogenesis factor)
- KRI1 (KRI1 homolog)

Gene set: Maturation of SSU-rRNA Fm Tricistronic rRNA Trans (GO:0000462)
